# mtap

Organism: Homo sapiens
Source: Harmonizome dataset GeneRIF Biological Term Annotations
Set type: biological term
Association: gene-biological term associations from literature-supported statements describing functions of genes
Measurement: association by literature curation

methylthioadenosine phosphorylase. This gene encodes an enzyme that plays a major role in polyamine metabolism and is important for the salvage of both adenine and methionine. The encoded enzyme is deficient in many cancers because this gene and the tumor suppressor p16 gene are co-deleted. Multiple alternatively spliced transcript variants have been described for this gene, but their full-length natures remain unknown. [provided by RefSeq, Jul 2008] (NCBI Entrez Gene Database, 4507)

Genes (10):
BAX, BCL2L1, CDKN2A, CDKN2B, CTNNB1, MS4A1, MTAP, ODC1, PTEN, PTGS2
